Coturnix japonica: curated Gene Ontology annotations (part 1 of 2)
Source: UniProt-GOA
Evidence codes: EXP inferred from experiment; IC inferred by curator; IDA direct assay; IEP expression pattern; IMP mutant phenotype; IPI physical interaction; ISA sequence alignment; ISS sequence or structural similarity; NAS non-traceable author statement; TAS traceable author statement

BMP signaling pathway (biological process, GO:0030509)
- SMAD1 (SMAD family member 1): involved in, ISS

CD4-positive, alpha-beta T cell activation (biological process, GO:0035710)
- IL18 (Interleukin-18): involved in, ISS

G protein-coupled receptor signaling pathway (biological process, GO:0007186)
- CGA (Glycoprotein hormones alpha chain): involved in, ISS

absorption of UV light (biological process, GO:0016039)
- OPN5 (Opsin-5): involved in, ISS

absorption of visible light (biological process, GO:0016038)
- OPN5: involved in, ISS

angiogenesis (biological process, GO:0001525)
- EPHB2 (Ephrin type-B receptor 2): involved in, ISS

anterograde axonal transport (biological process, GO:0008089)
- NEFL (Neurofilament light polypeptide): involved in, ISS

apoptotic process (biological process, GO:0006915)
- Id2 (BHLH domain-containing protein): involved in, TAS PMID:19247943; involved in, TAS (part of embryonic limb morphogenesis) PMID:19247943

attachment of mitotic spindle microtubules to kinetochore (biological process, GO:0051315)
- MAPRE1 (Microtubule-associated protein RP/EB family member 1): involved in, ISS

axon guidance (biological process, GO:0007411)
- EPHB2: involved in, ISS

axonal fasciculation (biological process, GO:0007413)
- EPHB2: involved in, ISS

axonal transport of mitochondrion (biological process, GO:0019896)
- NEFL: involved in, ISS

blood vessel maturation (biological process, GO:0001955)
- VEGFA (Vascular endothelial growth factor A): involved in, IDA PMID:7556923

bursa of Fabricius development (biological process, GO:0048540)
- AR (Androgen receptor): involved in, IMP (has input DDE) PMID:16997800

cell adhesion (biological process, GO:0007155)
- P42662 (Astacin-like metalloendopeptidase): involved in, ISS PMID:22206759

cell-cell signaling (biological process, GO:0007267)
- VEGFA: involved in, TAS PMID:7556923

cellular response to chemokine (biological process, GO:1990869)
- RIPOR2 (Rho family-interacting cell polarization regulator 2): involved in, ISS

cellular response to estradiol stimulus (biological process, GO:0071392)
- MYOD1 (Myoblast determination protein 1 homolog): involved in, ISS
- MYOG (Myogenin): involved in, ISS

cellular response to interleukin-8 (biological process, GO:0098759)
- EGR1 (Early growth response protein 1): involved in, ISS PMID:9501495

cellular response to peptide hormone stimulus (biological process, GO:0071375)
- GHR (Appetite-regulating hormone): involved in, IMP PMID:19615411

cellular response to vascular endothelial growth factor stimulus (biological process, GO:0035924)
- KDR (Vascular endothelial growth factor receptor 2): involved in, ISS

central nervous system formation (biological process, GO:0021556)
- Brn-1 (POU domain protein): involved in, IEP PMID:16498618

circadian regulation of gene expression (biological process, GO:0032922)
- EGR1: involved in, ISS

cloacal gland development (biological process, GO:1904484)
- Q8AYH0 (Estrogen receptor): involved in, IMP PMID:18805421

dendritic spine development (biological process, GO:0060996)
- EPHB2: involved in, ISS

dendritic spine morphogenesis (biological process, GO:0060997)
- EPHB2: involved in, ISS

developmental process involved in reproduction (biological process, GO:0003006)
- AR: involved in, IMP (has input DDE) PMID:18021774

embryonic digit morphogenesis (biological process, GO:0042733)
- Id2: involved in, IEP PMID:16152631

embryonic pattern specification (biological process, GO:0009880)
- SMAD1: involved in, ISS

ephrin receptor signaling pathway (biological process, GO:0048013)
- EPHB2: involved in, ISS

establishment of mitotic spindle orientation (biological process, GO:0000132)
- MAPRE1: involved in, ISS

estrogen receptor signaling pathway (biological process, GO:0030520)
- Q8AYH0: involved in, IDA PMID:18805421

female sex differentiation (biological process, GO:0046660)
- quWpkci (Wpkci): involved in, ISS PMID:11029061

fertilization (biological process, GO:0009566)
- P42662: involved in, ISS PMID:22206759

interleukin-1-mediated signaling pathway (biological process, GO:0070498)
- EGR1: involved in, ISA PMID:9501495

intermediate filament organization (biological process, GO:0045109)
- NEFL: involved in, ISS

intracellular signal transduction (biological process, GO:0035556)
- WNT11 (Protein Wnt-11): involved in, ISS

leukocyte mediated immunity (biological process, GO:0002443)
- AR: involved in, IMP (has input DDE) PMID:16997800

limb development (biological process, GO:0060173)
- Id2: involved in, IEP PMID:16152631

limbic system development (biological process, GO:0021761)
- AR: involved in, IMP (occurs in bed nucleus of stria terminalis; occurs in medial preoptic nucleus) PMID:19442834

macrophage activation (biological process, GO:0042116)
- IFNG (Interferon gamma): involved in, ISS

male gonad development (biological process, GO:0008584)
- Q8AYH0: involved in, IMP PMID:18805421

male mating behavior (biological process, GO:0060179)
- Q8AYH0: involved in, IMP PMID:18805421
- AR: involved in, IMP (has input DDE) PMID:18021774

mesonephric mesenchyme development (biological process, GO:0061219)
- Brn-1: involved in, IEP PMID:16498618

microtubule cytoskeleton organization (biological process, GO:0000226)
- GAPDH (Glyceraldehyde-3-phosphate dehydrogenase): involved in, ISS

negative regulation of Rho guanyl-nucleotide exchange factor activity (biological process, GO:2001107)
- RIPOR2: involved in, ISS

negative regulation of Rho protein signal transduction (biological process, GO:0035024)
- RIPOR2: involved in, ISS

negative regulation of T cell migration (biological process, GO:2000405)
- RIPOR2: involved in, ISS

negative regulation of activation of membrane attack complex (biological process, GO:0001971)
- CLU (Clusterin): involved in, ISS

negative regulation of apoptotic process (biological process, GO:0043066)
- IGF1 (Insulin-like growth factor 1): involved in, ISS

negative regulation of binding of sperm to zona pellucida (biological process, GO:2000360)
- P42662: involved in, ISS PMID:22472438

negative regulation of canonical Wnt signaling pathway (biological process, GO:0090090)
- WNT11: involved in, ISS

negative regulation of cell adhesion (biological process, GO:0007162)
- RIPOR2: involved in, ISS

negative regulation of cell population proliferation (biological process, GO:0008285)
- MYOG: involved in, ISS

negative regulation of complement activation (biological process, GO:0045916)
- CLU: involved in, ISS

negative regulation of complement-dependent cytotoxicity (biological process, GO:1903660)
- CLU: involved in, ISS

negative regulation of establishment of T cell polarity (biological process, GO:1903904)
- RIPOR2: involved in, ISS

negative regulation of luteinizing hormone secretion (biological process, GO:0033685)
- GNIH (Gonadotropin inhibitory hormone peptides): involved in, IDA PMID:10964719
- A0A0F7CWL3 (GnIH): involved in, IDA PMID:10964719

negative regulation of microtubule polymerization (biological process, GO:0031115)
- MAPRE1: involved in, ISS

negative regulation of protein localization to cell leading edge (biological process, GO:1905872)
- RIPOR2: involved in, ISS

negative regulation of release of cytochrome c from mitochondria (biological process, GO:0090201)
- IGF1: involved in, ISS

neural crest cell differentiation (biological process, GO:0014033)
- Brn-1: involved in, IEP PMID:16498618

neuroendocrine cell differentiation (biological process, GO:0061101)
- WNT11: involved in, ISS

neurofilament bundle assembly (biological process, GO:0033693)
- NEFL: involved in, ISS

neuron apoptotic process (biological process, GO:0051402)
- GAPDH: involved in, ISS

oviduct morphogenesis (biological process, GO:0035848)
- Q8AYH0: involved in, IMP PMID:18805421

peptidyl-cysteine S-trans-nitrosylation (biological process, GO:0035606)
- GAPDH: involved in, ISS

peptidyl-tyrosine phosphorylation (biological process, GO:0018108)
- EPHB2: involved in, ISS

phototransduction, visible light (biological process, GO:0007603)
- OPN5: involved in, IMP PMID:20679218

positive regulation of DNA-templated transcription (biological process, GO:0045893)
- EGR1: involved in, ISS; involved in, ISA PMID:9501495
- D7REZ3 (Aryl hydrocarbon receptor): involved in, ISS
- D7REZ2 (Aryl hydrocarbon receptor): involved in, ISS
- WNT11: involved in, ISS

positive regulation of angiogenesis (biological process, GO:0045766)
- VEGFA: involved in, IDA PMID:7556923

positive regulation of apoptotic process (biological process, GO:0043065)
- CLU: involved in, ISS

positive regulation of appetite (biological process, GO:0032100)
- GNIH: involved in, IDA PMID:15979587; involved in, IMP (has input UniProtKB:F1NW54) PMID:18378171
- A0A0F7CWL3: involved in, IDA PMID:15979587

positive regulation of canonical NF-kappaB signal transduction (biological process, GO:0043123)
- GAPDH: involved in, ISS

positive regulation of endothelial cell migration (biological process, GO:0010595)
- VEGFA: involved in, ISS

positive regulation of endothelial cell proliferation (biological process, GO:0001938)
- VEGFA: involved in, ISS

positive regulation of filopodium assembly (biological process, GO:0051491)
- RIPOR2: involved in, IMP PMID:17825087; involved in, ISS

positive regulation of flagellated sperm motility (biological process, GO:1902093)
- HSPA8 (Heat shock protein family A (Hsp70) member 8): involved in, IDA PMID:24194572

positive regulation of focal adhesion assembly (biological process, GO:0051894)
- VEGFA: involved in, ISS

positive regulation of gene expression (biological process, GO:0010628)
- Q8AYH0: involved in, ISS

positive regulation of lymphocyte proliferation (biological process, GO:0050671)
- IL18: involved in, ISS

positive regulation of muscle atrophy (biological process, GO:0014737)
- MYOG: involved in, ISS

positive regulation of myoblast differentiation (biological process, GO:0045663)
- RIPOR2: involved in, IMP PMID:17825087; involved in, ISS
- MYOG: involved in, ISS

positive regulation of myoblast fusion (biological process, GO:1901741)
- RIPOR2: involved in, IMP PMID:17825087; involved in, ISS

positive regulation of myotube differentiation (biological process, GO:0010831)
- MYOG: involved in, ISS

positive regulation of neutrophil chemotaxis (biological process, GO:0090023)
- RIPOR2: involved in, ISS

positive regulation of neutrophil extravasation (biological process, GO:2000391)
- RIPOR2: involved in, ISS

positive regulation of protein localization (biological process, GO:1903829)
- MAPRE1: involved in, ISS

positive regulation of protein phosphorylation (biological process, GO:0001934)
- KDR: involved in, ISS
- VEGFA: involved in, ISS

positive regulation of protein processing (biological process, GO:0010954)
- P42662: involved in, ISS PMID:22472438

positive regulation of receptor-mediated endocytosis (biological process, GO:0048260)
- CLU: involved in, ISS

positive regulation of skeletal muscle fiber development (biological process, GO:0048743)
- MYOG: involved in, ISS

positive regulation of snRNA transcription by RNA polymerase II (biological process, GO:1905382)
- MYOD1: involved in, ISS

positive regulation of steroid biosynthetic process (biological process, GO:0010893)
- CGA: involved in, ISS

positive regulation of synapse assembly (biological process, GO:0051965)
- EPHB2: involved in, ISS

positive regulation of testosterone secretion (biological process, GO:2000845)
- Q8AYH0: involved in, IMP PMID:18805421

positive regulation of transcription by RNA polymerase II (biological process, GO:0045944)
- EGR1: involved in, ISS; involved in, ISA PMID:9501495
- JUN (Transcription factor Jun): involved in, ISS
- MYOD1: involved in, ISS
- MYOG: involved in, ISS
- GAL (Galanin peptides): involved in, ISS

positive regulation of type I interferon production (biological process, GO:0032481)
- GAPDH: involved in, ISS

positive regulation of type II interferon production (biological process, GO:0032729)
- IL18: involved in, ISS

positive regulation of vascular permeability (biological process, GO:0043117)
- VEGFA: involved in, IDA PMID:7556923

prevention of polyspermy (biological process, GO:0060468)
- P42662: involved in, ISS PMID:22472438

pronephric field specification (biological process, GO:0039003)
- Brn-1: involved in, IEP PMID:16498618

protein autophosphorylation (biological process, GO:0046777)
- KDR: involved in, ISS

protein localization to astral microtubule (biological process, GO:1902888)
- MAPRE1: involved in, ISS

protein localization to microtubule (biological process, GO:0035372)
- MAPRE1: involved in, ISS

protein stabilization (biological process, GO:0050821)
- GAPDH: involved in, ISS
- CLU: involved in, ISS

proton motive force-driven ATP synthesis (biological process, GO:0015986)
- MT-ATP6 (ATP synthase F(0) complex subunit a): involved in, ISS

proton transmembrane transport (biological process, GO:1902600)
- MT-ATP6: involved in, ISS

regulation of DNA-templated transcription (biological process, GO:0006355)
- MAFB (Transcription factor MafB): involved in, ISS

regulation of cell cycle (biological process, GO:0051726)
- MYOG: involved in, ISS

regulation of cell population proliferation (biological process, GO:0042127)
- CLU: involved in, ISS

regulation of establishment of cell polarity (biological process, GO:2000114)
- RIPOR2: involved in, ISS

regulation of myoblast fusion (biological process, GO:1901739)
- MYOG: involved in, ISS

regulation of protein sumoylation (biological process, GO:0033233)
- EGR1: involved in, ISA PMID:9501495

regulation of signaling receptor activity (biological process, GO:0010469)
- CGA: involved in, ISS

regulation of skeletal muscle satellite cell proliferation (biological process, GO:0014842)
- MYOG: involved in, ISS

response to alkaloid (biological process, GO:0043279)
- GNRH1 (Progonadoliberin): involved in, IDA (occurs in perikaryon) PMID:3277716

response to antibiotic (biological process, GO:0046677)
- HSP90AA1 (Histidine kinase/HSP90-like ATPase domain-containing protein): involved in, ISS

response to blue light (biological process, GO:0009637)
- TYR (Tyrosinase): involved in, ISS

response to cold (biological process, GO:0009409)
- HSPA2 (Heat shock protein family A (Hsp70) member 2): involved in, ISS
- HSP90AA1: involved in, ISS

response to denervation involved in regulation of muscle adaptation (biological process, GO:0014894)
- MYOG: involved in, ISS

response to electrical stimulus involved in regulation of muscle adaptation (biological process, GO:0014878)
- MYOG: involved in, ISS

response to heat (biological process, GO:0009408)
- HSPA2: involved in, ISS
- HSP90AA1: involved in, ISS

response to interleukin-18 (biological process, GO:0070673)
- IFNG: involved in, ISS

response to lipopolysaccharide (biological process, GO:0032496)
- Q5G1K5 (Metallothionein): involved in, ISS

response to muscle activity involved in regulation of muscle adaptation (biological process, GO:0014873)
- MYOG: involved in, ISS

response to progesterone (biological process, GO:0032570)
- ZPC (Zona pellucida sperm-binding protein 3): involved in, IDA (occurs in granulosa cell) PMID:11133688; involved in, ISS

response to serotonin (biological process, GO:1904014)
- GNRH1: involved in, IDA (occurs in perikaryon) PMID:3277716

response to testosterone (biological process, GO:0033574)
- LHB (Lutropin subunit beta): involved in, TAS PMID:1564423
- ZPC: involved in, IDA (occurs in granulosa cell) PMID:11133688; involved in, ISS

response to toxic substance (biological process, GO:0009636)
- AR: involved in, IDA (has input DDE) PMID:16997800; involved in, IDA (has input DDE) PMID:18021774; involved in, IDA (occurs in bed nucleus of stria terminalis; occurs in medial preoptic nucleus; has input DDE) PMID:19442834

response to xenobiotic stimulus (biological process, GO:0009410)
- D7REZ3: involved in, ISS
- D7REZ2: involved in, ISS
